Organism: Homo sapiens
Source: DisGeNET, all sources
Class: Disease or Syndrome

Score below 0.1, mostly text-mined (6):
- TRPV1 (transient receptor potential cation channel subfamily V member 1)
- CHGA (chromogranin A)
- ERBB2 (erb-b2 receptor tyrosine kinase 2)
- PPARA (peroxisome proliferator activated receptor alpha)
- UCP1 (uncoupling protein 1)
- VEGFA (vascular endothelial growth factor A)

Disease: sympathomimetic disorder
UMLS: C1323099
